# negative regulation of CD4-positive, alpha-beta T cell activation

Organism: Rattus norvegicus
Source: Gene Ontology annotations
Aspect: biological process
Evidence codes: IEA electronic annotation; ISO sequence orthology

Any process that stops, prevents or reduces the frequency, rate or extent of CD4-positive, alpha-beta T cell activation.

Genes annotated directly (2):
- Tarm1 (T cell-interacting, activating receptor on myeloid cells 1): involved in, ISO
- Twsg1 (twisted gastrulation BMP signaling modulator 1): involved in, IEA; ISO

Further genes annotated to more specific terms (34):
Lgals1, Ascl2, Tnfsf18, Runx3, Cd274, Pf4, Hlx, Il2, Jak3, Arg2, Tbx21, Il4r, Xcl1, Runx1, Anxa1, Vsir, Lgals9, Cd69, Tnfsf4, Cd44, Hmgb1, Zbtb7b, Cbfb, Foxp3, Stat5a,
Lgals5, Il4, Zc3h12a, Rc3h1, Rc3h2, Bcl6, Socs5, Smad7, Loxl3

Identifier: GO:2000515
Parent terms: is a negative regulation of alpha-beta T cell activation; is a regulation of CD4-positive, alpha-beta T cell activation
Regulates: negatively regulates CD4-positive, alpha-beta T cell activation
Child terms with annotated genes: negative regulation of CD4-positive, alpha-beta T cell differentiation (27); negative regulation of T-helper 1 cell activation (1); negative regulation of CD4-positive, alpha-beta T cell proliferation (9)
